GO term: regulation of osteoblast proliferation
Species: Mus musculus
Database: Gene Ontology annotations
Description: Any process that modulates the frequency, rate or extent of osteoblast proliferation.
Identifier: GO:0033688
Parent terms: is a regulation of cell population proliferation
Regulates: regulates osteoblast proliferation
Child terms with annotated genes: negative regulation of osteoblast proliferation (11); positive regulation of osteoblast proliferation (15)
Aspect: biological process
Evidence codes: IMP mutant phenotype

Genes annotated directly (2):
- Npr3 (natriuretic peptide receptor 3): involved in, IMP PMID:10377427
- Rhoa (ras homolog family member A): involved in, IMP PMID:22019888

Further genes annotated to more specific terms (26):
- Ltf (lactotransferrin)
- Atraid (all-trans retinoic acid induced differentiation factor)
- Nell1 (NEL-like 1)
- Bmp2 (bone morphogenetic protein 2)
- Sfrp1 (secreted frizzled-related protein 1)
- Smad3 (SMAD family member 3)
- Gata1 (GATA binding protein 1)
- Itgb3 (integrin beta 3)
- Itgav (integrin alpha V)
- Plxnb1 (plexin B1)
- Lrp5 (low density lipoprotein receptor-related protein 5)
- Sox8 (SRY (sex determining region Y)-box 8)
- Bcl2 (B cell leukemia/lymphoma 2)
- Tmem119 (transmembrane protein 119)
- Ahr (aryl-hydrocarbon receptor)
- Eif2ak2 (eukaryotic translation initiation factor 2-alpha kinase 2)
- Gsk3b (glycogen synthase kinase 3 beta)
- Fbln5 (fibulin 5)
- Grem1 (gremlin 1, DAN family BMP antagonist)
- Hpse (heparanase)
- Ccn1 (cellular communication network factor 1)
- Mn1 (Mn1 proto-oncogene, transcriptional regulator)
- Igf1r (insulin-like growth factor I receptor)
- Gdpd2 (glycerophosphodiester phosphodiesterase domain containing 2)
- Abl1 (Abl proto-oncogene 1, non-receptor tyrosine kinase)
- Cthrc1 (collagen triple helix repeat containing 1)
